renal pelvis carcinoma
Homo sapiens, Harmonizome dataset DISEASES Text-mining Gene-Disease Association Evidence Scores

Set type: disease
Association: gene-disease associations from automated text-mining of biomedical literature
Measurement: association by text-mining

Genes (9):
- KLHL21 (kelch like family member 21)
- MACC1 (MET transcriptional regulator MACC1)
- ZNF135 (zinc finger protein 135)
- UPK3A (uroplakin 3A)
- TICAM2 (TIR domain containing adaptor molecule 2)
- KRT7 (keratin 7)
- KMT2A (lysine methyltransferase 2A)
- KRT20 (keratin 20)
- AFP (alpha fetoprotein)
